Gene set: PMC7594512-Data Sheet 1.xlsx-Supplementary Table S10-TableS10 IntCl2-specific METcor Genes And Enrichment Analysis For IntCl2-specific METcor Genes In The IntCl2 Down In The Validation Data
Species: Homo sapiens
Database: Enrichr library Rummagene signatures
Study: PMC7594512
Set type: gene sets mined from supplementary tables of open-access papers
Resource: https://rummagene.com/

Labelled down (31):
- AASS (aminoadipate-semialdehyde synthase)
- ABCD4 (ATP binding cassette subfamily D member 4)
- ANKRD10 (ankyrin repeat domain 10)
- ARRDC4 (arrestin domain containing 4)
- BTBD10 (BTB domain containing 10)
- CCDC12 (coiled-coil domain containing 12)
- CCDC25 (coiled-coil domain containing 25)
- CHMP7 (charged multivesicular body protein 7)
- DNAAF4 (dynein axonemal assembly factor 4)
- DOCK9 (dedicator of cytokinesis 9)
- DPYD (dihydropyrimidine dehydrogenase)
- ECE1 (endothelin converting enzyme 1)
- EIF3A (eukaryotic translation initiation factor 3 subunit A)
- ERCC1 (ERCC excision repair 1, endonuclease non-catalytic subunit)
- GSTM4 (glutathione S-transferase mu 4)
- MINDY3 (MINDY lysine 48 deubiquitinase 3)
- MMAB (metabolism of cobalamin associated B)
- MRPS9 (mitochondrial ribosomal protein S9)
- NFKBIE (NFKB inhibitor epsilon)
- OSR1 (odd-skipped related transcription factor 1)
- PIK3C3 (phosphatidylinositol 3-kinase catalytic subunit type 3)
- PPIE (peptidylprolyl isomerase E)
- RAMP3 (receptor activity modifying protein 3)
- RB1 (RB transcriptional corepressor 1)
- SH2B3 (SH2B adaptor protein 3)
- SIRT7 (sirtuin 7)
- SLC35F2 (solute carrier family 35 member F2)
- SPNS3 (SPNS lysolipid transporter 3, sphingosine-1-phosphate (putative))
- UBE2G2 (ubiquitin conjugating enzyme E2 G2)
- ZFAND5 (zinc finger AN1-type containing 5)
- ZNF638 (zinc finger protein 638)
